Organism: Homo sapiens
Source: Harmonizome dataset TargetScan Predicted Nonconserved microRNA Targets
Set type: microRNA
Association: target gene-microRNA associations predicted using nonconserved miRNA seed sequences
Measurement: association by computational motif search

Genes (410):
DIS3, ACTC1, KRABD4, SLC30A5, MASTL, KRTAP4-3, FAM227B, FAM199X, LRP2BP, AKAP1, PPM1A, DCAF12, ZNF407, AEBP2, MED30, ST13, PUM2, CLCA4, HHEX, SGCB, TUBE1, COX11, IRAG2, KNOP1, ZNF571,
RUVBL1, EDIL3, UGT2B17, ZNF624, CD46, FNDC3A, GUCY1A1, ADI1, LIMS4, PIH1D2, L2HGDH, SLFN12, SYNJ2BP-COX16, PLPPR5, DTD2, EREG, KLHL41, PIK3C3, LIMS3, TMED7-TICAM2, CAMK2D, PACSIN1, BRINP1, SP2, ZMYM5,
FCHSD2, REG1A, KANSL2, LGMN, RAPGEF6, DSTYK, GALNT13, EIF1AX, COX16, TICAM2, SOX17, OSER1, CABS1, DDC, AMPH, GYS2, ETV7, PKD2, ZFAND4, PLSCR1, HAUS5, TMSB15A, ZNF326, GNB5, KIF14,
CORIN, MCM9, ZNF107, IL23R, ORAI2, XYLB, SLC22A3, RABGAP1L, NEDD9, SPATA31D3, APOBEC4, GRIA4, SCRN3, WDSUB1, PLEKHF2, MBIP, PABPC5, PDE7A, SLC1A2, FANCF, CHEK1, SPATA31D4, TMEM168, NTS, LRRTM2,
PTPRR, ECT2L, CCDC25, ALG13, AOC3, INPP4B, ATMIN, MS4A8, CDK17, MEIOB, RNF213, CD69, PWWP2A, TP63, RBAK, UGGT1, PRSS23, SFPQ, ZFR, QNG1, SLC18A2, ERO1B, SEPTIN8, MEIOC, CCDC198,
VRK1, DRP2, KRTAP9-9, SOX11, ACADL, AFTPH, TPP2, AGBL1, ZFP62, RAD51AP1, AGL, CCDC6, KRT4, ANGPT2, NMD3, LTAP1, MTFR1, SLC4A10, SNN, ZNF132, UVSSA, SLC25A25, ITGB3, GPC4, ADCY3,
DCTN5, IARS1, MFSD1, LIN9, PAX3, MFHAS1, NEDD4, SPEF2, KNSTRN, BTG4, RCBTB2, CCPG1, LIMD1, ST6GALNAC2, SPANXN5, PDLIM5, MTSS1, DKK3, PTCD2, ZBTB1, CAVIN2, MIR646HG, SPRTN, GABPA, SLC25A32,
ARL17A, GJB7, GPT2, ZSCAN20, BEND4, SENP2, ZNRF2, CAPN7, TXNRD1, LCTL, ARPIN, ZNF461, CFAP70, CNTNAP3B, UPK3A, ARHGEF39, SH3D19, CHURC1, MYL12B, CNST, TIPE2, TAF5L, STAU2, EFHC2, EML1,
LINC02860, ZIC3, MPPED1, PPP1CC, CSRP1, SRGAP2, TCAF1, SLC41A2, MGAT4A, TRIM39, USP43, CCL7, ERI2, RNF168, IDH3A, PRSS12, C3orf38, FAM13B, TXNDC15, RPGRIP1L, LOC643802, RBM12B, PGGT1B, MORC1, ZNF514,
SLC23A2, NAA50, CPA3, ZNF117, LMBRD1, TFRC, ZC2HC1A, LATS1, IREB2, PCSK6, POTEA, FBXO11, MYOCD, CNTRL, YES1, HSD3B1, DESI2, VPS35L, UGT2A3, TRIM55, ZNF148, MAP4K5, TTC39A, MDGA2, ADGRL4,
RIMKLB, GOLGA5, ZNF417, LURAP1L, CARNMT1, CLDN12, GNG4, ACO1, UGT3A1, KLK10, ZNF587, SYT10, TSPAN10, ADAM9, LRRC32, DYNC2LI1, GTF3C2, DYRK1A, LILRA6, HHIP, TMX4, CLIC6, ECHDC3, PPP1R16B, LCORL,
ADRB3, MAP3K5, MTERF4, RAP2B, TOR1A, KCTD3, NPR3, SSPN, GRIN2A, COX18, ANKRD49, SS18L2, PLN, ZNF229, TNFAIP8, PPM1L, SRD5A1, DNAJC3, APOBEC3B, APOBEC3A, XRN1, CNTLN, PPM1D, NELL2, GCFC2,
SLC22A13, C16orf95, PCMTD2, BID, FAM47E, PCYOX1, GALK2, IGDCC4, FGF7, OSBPL3, SGCD, MYCT1, FGF14, ACTB, MTURN, PPEF2, TBXT, AIPL1, RETREG1, JCHAIN, MBTPS2, FBXO43, HSDL2, CHERP, CLEC4E,
DCDC1, ST3GAL5, GLIPR1L1, HCFC2, TTC19, RAD52, APOBEC3F, NOB1, PLEKHA2, FAM111B, SYT14, NMI, LTV1, LRP6, TBC1D10C, SDE2, COQ8B, UBR7, MORC2, SPOCK3, ALDH6A1, PLAAT5, ZNF175, MGST3, PLXND1,
PLAGL2, SLC25A53, SH3BGRL2, FGF9, PITPNC1, PARVA, PTBP1, STBD1, ZNF581, SLC30A9, B4GALT5, FADD, UBAP2, TPI1, PDE6B, SCP2, ZNF142, TRIM58, MCCC2, LRTOMT, MOSMO, GPR18, PF4V1, NFATC4, LARP1B,
GFAP, PTGS2, DEPDC1, TYRP1, PAFAH1B1, G3BP2, KLLN, GASK1A, JDP2, ZNF677, QKI, MACROH2A2, CHST12, CDH19, ABI2, MAD1L1, KCNIP2, SPACA1, NUB1, FAM111A, POLR1D, MORF4L1, DPYS, ECT2, ZNF440,
MAP4K3, KIF5C, SPMIP4, MBD2, WIPF1, MFAP3, SON, POLK, SOSTDC1, UPF2

Set: hsa-miR-4699-5p
Link: http://www.targetscan.org/cgi-bin/targetscan/vert_70/targetscan.cgi?mirg=hsa-miR-4699-5p
